histidine metabolic process
Homo sapiens, Harmonizome dataset GO Biological Process Annotations 2023

The chemical reactions and pathways involving histidine, 2-amino-3-(1H-imidazol-4-yl)propanoic acid. (Gene Ontology, GO_0006547)

Link: http://amigo.geneontology.org/amigo/term/GO_0006547
Set type: biological process
Association: gene-biological process associations from curated gene annotations
Measurement: association by literature curation

Genes (7):
AMDHD1, CARNMT1, CARNS1, HAL, HDC, HNMT, UROC1
